regulation of actin filament-based process
Macaca mulatta, Gene Ontology annotations

Any process that modulates the frequency, rate or extent of any cellular process that depends upon or alters the actin cytoskeleton.

Identifier: GO:0032970
Parent terms: is a regulation of cellular process
Regulates: regulates actin filament-based process
Child terms with annotated genes: regulation of actin cytoskeleton organization (256); regulation of actin filament-based movement (21); regulation of actin filament severing (1)
Aspect: biological process
Evidence codes: IBA biological aspect of ancestor; IEA electronic annotation

Genes annotated directly (3):
- MYH9 (myosin heavy chain 9): involved in, IEA
- ABRACL (ABRA C-terminal like): involved in, IBA
- MYH11 (myosin heavy chain 11): involved in, IEA

Further genes annotated to more specific terms (276):
AVIL, ADD2, TRPM2, CARMIL2, DBN1, SRI, SLIT2, VILL, FSCN1, TGFB2, CLASP2, TTN, RND3, HIP1, ARHGEF16, PLEKHG2, LIMK1, CLASP1, LIMCH1, LOC720791, ITGB1, TSC1, CORO1A, C7H15orf62, NDST1,
PPM1E, APOA1, KANK1, DSP, TMOD1, F11R, SNX9, ASAP3, ARF6, TMOD3, KANK2, EFNA5, NAA80, SH3BP1, RHPN2, DLG1, FER, NCKAP1, CYFIP2, RND2, RALA, SSH1, XIRP2, CGNL1, EPHA1,
PRKN, MTPN, RND1, ARAP1, SCIN, ARHGAP6, MLST8, WNT4, PIK3CA, ARHGAP40, TAOK2, ANK2, MYO3B, ASB2, FHOD3, RICTOR, MYADM, PFN1, MYO3A, RYR2, CTNNA3, BAG4, CACNA1C, TRPM4, LMOD1,
ARAP2, FERMT2, SWAP70, HCK, RAC3, CSF1R, FNBP1, HAX1, ODAM, MYLK2, EPHA3, ARFIP1, ROCK2, PLEKHH2, NRP1, CX3CL1, TMOD2, ARAP3, TWF2, CYRIA, PRKCD, RAPGEF3, EDN1, EPS8, LOC114672186,
RAC1, CYFIP1, BST1, CIT, ACTG1, NCK1, RHOD, RHOA, TGFB3, CCL21, SYNPO2, WHAMM, FCHSD2, CAPG, BRK1, CCL11, TRIP10, TMOD4, GBA2, CDC42EP4, ADRB2, AKAP9, LATS1, ESAM, BAIAP2,
PIK3R1, PRKCE, ECT2, CDC42, NF2, PFN3, HRAS, PAK3, KANK4, IQGAP1, NGEF, CTNNA2, FLII, RAB40B, COTL1, ITGB3, IQGAP2, PHLDB2, KANK3, GJA5, ARPC5, RHOBTB1, SSH2, CRACD, ABL1,
PLEK, ADD3, DMTN, WASF2, DLC1, ARHGEF10L, NCKAP1L, ARHGAP17, SORBS3, MTSS1, BAIAP2L2, PKP2, RHOF, ABITRAM, C9orf72, CARMIL3, DSC2, FAM107A, DAAM2, TNNC1, WDR1, VIL1, LMOD3, ARHGAP28, CDC42EP3,
RGCC, SYNPO2L, FCHSD1, AP1AR, PROX1, CFL2, TLR9, CERS5, RHOG, SH3PXD2B, HRG, CORO1B, RASA1, LOC695267, RHPN1, INPP5K, WAS, BMP10, ARHGEF26, GSN, CAPZB, WASF1, ARFIP2, ADD1, PICK1,
ARHGEF10, ARPIN, AP3S2, CAPZA3, EVL, ACTN2, BAIAP2L1, PYCARD, ARHGEF19, PEAK3, CAPZA1, F2RL1, FNBP1L, C15orf38, DSG2, GPR65, RHOBTB2, CCDC88A, FHOD1, ARHGEF15, ARHGAP35, CAPZA2, UBE2D4, SIGLEC15, NAA20,
CRK, SCN5A, ARHGEF5, A0A1D5Q2E8, WASF3, ARFGEF1, MTOR, CARMIL1, CAV3, CDK10, SMIM22, PDGFRB, NCK2, JUP, DNAI3, CTTN, CDC42EP1, SERPINF2, LMOD2, RAC2, CCN2, TGFBR1, CYRIB, DIXDC1, WASHC5,
A0A5F8A3D7, TESK1, HCN4, PAK1, PFN2, ARPC5L, PAK2, MYOC, VASP, PPM1F, HIP1R, TWF1, HCLS1, CCL26, PTK2B, SSH3, ARHGAP18, ARHGEF18, CAPN10, RANGRF, OMA1, CSF3, GPM6B, CDK5R1, ROCK1,
ARHGAP44
